Large for gestational age
Homo sapiens, Enrichr library DisGeNET

Set type: genes associated with a disease
Resource: https://www.disgenet.org

Genes (15):
RNF135, EDNRB, ABCC9, ABCC8, PTEN, AKT2, HNF1A, DIS3L2, FIBP, PIGA, PTCH1, HNF4A, KCNJ11, PIGL, PIGT
